# iron deficiency anemia

Organism: Danio rerio
Source: Alliance of Genome Resources disease annotations
Evidence codes: IEA electronic annotation; TAS traceable author statement

A microcytic anemia that is characterized by pallor, fatigue, lightheadedness, and weakness and has material basis in low total body iron causing impaired synthesis of red blood cells.

Associated genes (39):
- apcs (amyloid P component, serum): marker via orthology, IEA based on Crp (Rno)
- appa (amyloid beta precursor protein a): marker via orthology, IEA based on App (Rno)
- appb (amyloid beta precursor protein b): marker via orthology, IEA based on App (Rno)
- atp7a (ATPase copper transporting alpha): marker via orthology, IEA based on Atp7a (Rno)
- c1qa (complement C1q A chain): marker via orthology, IEA based on C1qa (Rno)
- crp3 (C-reactive protein 3): marker via orthology, IEA based on Crp (Rno)
- crp4 (C-reactive protein 4): marker via orthology, IEA based on Crp (Rno)
- crp6 (C-reactive protein 6): marker via orthology, IEA based on Crp (Rno)
- crp7 (C-reactive protein 7): marker via orthology, IEA based on Crp (Rno)
- gpx1a (glutathione peroxidase 1a): marker via orthology, IEA based on Gpx1 (Rno) | implicated via orthology, IEA based on GPX1 (Hsa)
- gpx1b (glutathione peroxidase 1b): implicated via orthology, IEA based on GPX1 (Hsa) | marker via orthology, IEA based on Gpx1 (Rno)
- gsr (glutathione-disulfide reductase): marker via orthology, IEA based on GSR (Hsa)
- hamp (hepcidin antimicrobial peptide): marker via orthology, IEA based on Hamp (Rno)
- hp (haptoglobin): marker via orthology, IEA based on HP (Hsa)
- il6 (interleukin 6 (interferon, beta 2)): marker via orthology, IEA based on Il6 (Rno)
- itga2.2 (integrin subunit alpha 2, tandem duplicate 2): implicated via orthology, IEA based on ITGA2 (Hsa)
- itga2.3 (integrin, alpha 2 (CD49B, alpha 2 subunit of VLA-2 receptor), tandem duplicate 3): implicated via orthology, IEA based on ITGA2 (Hsa)
- kat5a (lysine acetyltransferase 5a): marker via orthology, IEA based on Kat5 (Rno)
- kat5b (lysine acetyltransferase 5b): marker via orthology, IEA based on Kat5 (Rno)
- mb (myoglobin): marker via orthology, IEA based on Mb (Rno)
- mhc1uba (major histocompatibility complex class I UBA): implicated via orthology, IEA based on HFE (Hsa)
- mhc1uma (major histocompatibility complex class I UMA): implicated via orthology, IEA based on HFE (Hsa)
- mhc1zba (major histocompatibility complex class I ZBA): implicated via orthology, IEA based on HFE (Hsa)
- mhc1zca (major histocompatibility complex class I ZCA): implicated via orthology, IEA based on HFE (Hsa)
- mhc1zda (major histocompatibility complex class I ZDA): implicated via orthology, IEA based on HFE (Hsa)
- mhc1zea (major histocompatibility complex class I ZEA): implicated via orthology, IEA based on HFE (Hsa)
- mhc1zfa (major histocompatibility complex class I ZFA): implicated via orthology, IEA based on HFE (Hsa)
- mhc1zja (major histocompatibility complex class I ZJA): implicated via orthology, IEA based on HFE (Hsa)
- pon1 (paraoxonase 1): marker via orthology, IEA based on PON1 (Hsa)
- slc11a2 (solute carrier family 11 member 2): marker via orthology, IEA based on Slc11a2 (Rno) | implicated via orthology, IEA based on smf-3 (Cel)
- slc40a1 (solute carrier family 40 member 1): implicated, TAS (tp85c) PMID:27184405
- slc4a1a (solute carrier family 4 member 1a (Diego blood group)): marker via orthology, IEA based on Slc4a1 (Rno)
- slc4a1b (solute carrier family 4 member 1b (Diego blood group)): marker via orthology, IEA based on Slc4a1 (Rno)
- tfa (transferrin-a): implicated via orthology, IEA based on TF (Hsa)
- tfr1a (transferrin receptor 1a): marker via orthology, IEA based on TFRC (Hsa)
- tfr1b (transferrin receptor 1b): marker via orthology, IEA based on TFRC (Hsa)
- tnfa (tumor necrosis factor a (TNF superfamily, member 2)): implicated via orthology, IEA based on TNF (Hsa)
- tnfb (tumor necrosis factor b (TNF superfamily, member 2)): implicated via orthology, IEA based on TNF (Hsa)
- zgc:194981 (zgc:194981): marker via orthology, IEA based on Cst3 (Rno)

Identifier: DOID:11758
Synonyms: iron deficiency anemias
Parent terms: is a hypochromic microcytic anemia; is a iron metabolism disease; is a nutritional deficiency disease
